# spermatogenic failure 53

Organism: Caenorhabditis elegans
Source: Alliance of Genome Resources disease annotations
Evidence codes: IEA electronic annotation

A spermatogenic failure characterized by infertility resulting from absence of oocyte activation and ultrastructural abnormalities of the sperm head that has material basis in homozygous or compound heterozygous mutation in the ACTL9 gene on chromosome 19p13.2.

Associated genes (1):
- F42C5.9 (PH domain-containing protein): implicated via orthology, IEA based on ACTL9 (Hsa)

Identifier: DOID:0112279
Synonyms: SPGF53
Parent terms: is a autosomal recessive disease; is a spermatogenic failure
